# Zbtb2 (zinc finger and BTB domain containing 2)

Organism: Mus musculus
Source: RegNetwork

Targets (2):
- Pou5f1 (POU domain, class 5, transcription factor 1)
- Sall4 (spalt like transcription factor 4)
